Organism: Homo sapiens
Source: ChEA3, ARCHS4 co-expression library
Content: the 300 genes whose expression follows the factor's most closely across public RNA-seq samples

Co-expressed genes (300):
IGLVVI-22-1, SCARB1, CYP11B1, CYP21A2, HSD3B2, MRPS17P3, CYP11A1, CYP17A1, NR5A1, STAR, CHST5, POM121, NF1P3, SRRM2, OR4N1P, PRRC2B, HTRA1, SRCAP, PRRC2A, HCFC1, SREBF2, KCNJ10, PRPF8, SEPTIN8, PCDHGC3,
SCD5, TET3, IMP3P1, ANKRD52, SF1, LARP1, CPSF7, TRRAP, AKAP11, HUWE1, SEC16A, KDM5C, FAM168B, POM121C, EPN2, NENFP2, TNPO2, SLC23A2, LENG8, MSI2, HIPK2, DHCR24, SBF1, NUP210, BTG2,
ADD1, FAM168A, MDC1, AFF4, SOX8, CDKN1B, DSCAM, KMT2D, PCBP2, ATN1, ZNF664, SPEN, PLCG1, SUGP2, SLC22A17, ELOCP4, TRIM60P10Y, NMTRS-TGA3-1, IGHD1-1, IGHD1-14, IGHD1-20, IGHD1-26, IGHD1-7, IGHD1OR15-1A, IGHD1OR15-1B,
IGHD2-21, IGHD4-11, IGHD4-17, IGHD4-23, IGHD4-4, IGHD4OR15-4A, IGHD4OR15-4B, IGHD5-12, IGHD5-18, IGHD5-24, IGHD5-5, IGHD5OR15-5A, IGHD5OR15-5B, IGHD6-13, IGHD6-19, IGHD6-25, IGHD6-6, IGHD7-27, IGHVIII-22-2, TRBD1, TRDD1, TRDD2, TRDD3, WNK1, ELOCP13,
CIC, TSPY21P, TAOK2, MT-ND5, CARMIL2, IGHD3OR15-3A, IGHD3OR15-3B, REPIN1, KRTAP5-14P, OLIG1, NEURL4, OR4N4, CABIN1, ZC3H7B, VCP, UBR4, ATXN1L, TSPY16P, ATXN2L, ELOCP9, MTND3P3, CDY8P, YWHAEP2, SUPT6H, SEMA7A,
SKI, GNB1, IGHD2OR15-2A, IGHD2OR15-2B, SLC2AXP1, RPRD2, MGRN1, ATP2B4, DDX17, HNRNPUL1, SF3A1, RAB11AP1, BCAN, SYNGAP1, PPP1R9B, MTND3P20, SYVN1, APOD, SETD5, PI4KA, TCF3, SLC7A1, BAZ2A, KLF13, DVL3,
NOP9, ZKSCAN8, RBM33, EEIG1, ASXL1, CREB3L2, ASTN1, ARID1A, INHA, HOXC13, SPOCK1, ELOCP10, ELOCP34, CTDSP2, ZCCHC24, IGKV2D-36, ARHGAP35, MTSS2, ATF7, AP2B1, NUP153, POGK, EEF2, ZFP91, GABBR1,
FAR2P4, WDR82, TNR, ZMIZ2, HSF4, DYNLL2, ACIN1, CSPG5, CRIPTOP1, DDX3P1, ABL1, CTIF, PPP1R16B, SLC35E2B, UBA1, BACE1, MAPK8IP3, UPF1, VAMP8, GATAD2B, ZFAND3, LHFPL3, NOP10, MLEC, PTPN23,
RNF187, MTCL2, BRK1P2, BRD2, CNNM3, CPE, TRIM44, MOCS1, PRR12, C2CD2, SNRNP70, BCOR, MLLT6, HIRA, HECTD4, FUS, BPNT2, ZNF512B, DDX42, ATP8B2, CACNG5, ANXA6, PSMA6, HDAC7, IL6ST,
GBF1, CNOT1, UBTF, DCAF8, BCL2, KMT2B, PDZD2, OR5B1P, ZBTB4, ATXN7L3, IRF4, ARPC3, CHST3, MT-ND2, USP9YP24, S100B, PBX2, SRF, SIK3, HMGB1P36, UBE2V1P7, FBRS, OLIG2, PURB, ANKRD33B,
TBC1D9B, ZDHHC8, GCN1, CRAMP1, NDST1, KHNYN, GC, KAT2A, CYFIP2, ELOCP17, ZNF777, MAML1, ELK1, NACC2, CLIP2, IGHVII-67-1, KMT2A, ILF3, ZNF853, U2AF2, RBMY2UP, SH3BP5, CHD3, MT-ND4, DENND11,
DDX39B, ZMIZ1, SCAP, BLK, ZSWIM8, KDM2A, ABCC8, MLLT1, SYT11, PAM, CMTR1, OLFM2, TGOLN2, GDI1, NUFIP2, ZNF462, NFIC, PPP6R1, ABRACL, YLPM1, HNRNPUL2, FAM220BP, SELENON, CHERP, DAAM2

Transcription factor: ZNF275 (zinc finger protein 275)
